Gene set: ubiquitin-like protein conjugating enzyme activity (GO:0061650)
Species: Danio rerio
Database: FishEnrichr library GO Molecular Function 2018
Set type: genes annotated to a Gene Ontology molecular function

Genes (43):
aktip, birc6, cdc34a, cdc34b, si:ch1073-205c8, ube2a, ube2al, ube2b, ube2d1a, ube2d1b, ube2d2, ube2d3, ube2d4, ube2e2, ube2e3, ube2f, ube2g1a, ube2g1b, ube2g2, ube2h, ube2ia, ube2ib, ube2j1, ube2j2, ube2ka,
ube2kb, ube2l3a, ube2l3b, ube2na, ube2nb, ube2q1, ube2q2, ube2ql1, ube2r2, ube2s, ube2t, ube2v1, ube2v2, ube2w, ube2wb, ube2z, ube3b, ube3c
